microRNA set: LYRM2
Species: Homo sapiens
Database: miEAA, NPInter mature

microRNAs (68):
hsa-miR-200c-3p, hsa-miR-373-3p, hsa-miR-22-3p, hsa-miR-378a-5p, hsa-miR-378i, hsa-miR-31-5p, hsa-miR-454-3p, hsa-miR-130b-3p, hsa-miR-223-3p, hsa-miR-520d-5p, hsa-miR-655-3p, hsa-miR-204-3p, hsa-miR-129-5p, hsa-miR-422a, hsa-miR-340-5p, hsa-miR-4644, hsa-miR-199a-5p, hsa-miR-378d, hsa-miR-211-3p, hsa-miR-495-3p, hsa-miR-3666, hsa-miR-152-3p, hsa-miR-4676-3p, hsa-miR-33a-3p, hsa-miR-33b-3p,
hsa-miR-5688, hsa-miR-7-2-3p, hsa-miR-382-5p, hsa-miR-378e, hsa-miR-130a-3p, hsa-miR-103a-2-5p, hsa-miR-409-5p, hsa-miR-7153-5p, hsa-miR-302b-3p, hsa-miR-378f, hsa-miR-146b-5p, hsa-miR-374c-5p, hsa-miR-378h, hsa-miR-155-3p, hsa-miR-219a-5p, hsa-miR-6835-3p, hsa-miR-375-3p, hsa-miR-520c-3p, hsa-miR-378c, hsa-miR-323a-3p, hsa-miR-412-3p, hsa-miR-892c-3p, hsa-miR-146a-3p, hsa-miR-4295, hsa-miR-185-3p,
hsa-miR-760, hsa-miR-301a-3p, hsa-miR-335-3p, hsa-miR-452-3p, hsa-miR-758-3p, hsa-miR-429, hsa-miR-384, hsa-miR-154-3p, hsa-miR-543, hsa-miR-301b-3p, hsa-miR-520a-5p, hsa-miR-299-3p, hsa-miR-4306, hsa-miR-450a-1-3p, hsa-miR-200b-5p, hsa-miR-3129-5p, hsa-miR-199b-5p, hsa-miR-378b
